Organism: Rattus norvegicus
Source: miEAA, GO Annotations indirect mature

microRNAs (1):
- rno-miR-140-3p

microRNA set: membrane coat (GO:0030117)
